microRNA set: negative regulation of endodermal cell differentiation (GO:1903225)
Species: Rattus norvegicus
Database: miEAA, GO Annotations indirect mature

microRNAs (1):
rno-miR-29b-3p
